Gene set: 19945308-Table1b
Species: Homo sapiens
Database: Harmonizome dataset GeneSigDB Published Gene Signatures
Study: PMID:19945308
Link: http://genesigdb.org/genesigdb/signaturedetail.jsp?signatureId=19945308-Table1b
Set type: PubMedID
Association: gene-PubMedID associations by PubMedID of publication reporting gene signature
Measurement: association by data aggregation

Genes (10):
CLCN2, EPPIN, OBP2B, ATP9A, TAF7L, ACE2, PLK2, ARSD, DEFB123, DRD1
